Organism: Rattus norvegicus
Source: Gene Ontology annotations
Aspect: biological process
Evidence codes: ISO sequence orthology

Genes annotated directly (1):
- St6galnac1 (ST6 N-acetylgalactosaminide alpha-2,6-sialyltransferase 1): involved in, ISO

Further genes annotated to more specific terms (102):
Ifi27, Prkn, Eif2ak4, Ddx56, Psmc3, Pi4ka, Trim11, Eea1, Rad50, Mid2, Ppib, Zc3h12a, Snw1, Zdhhc20, Trim8, Csf1r, Mre11, Nod2, Smarcb1, Haus8l2, Ccl3, Zfyve1, Ifitm2, Tardbp, Phb1,
Ep300, Smc6, Ifitm3, Trim10, Trim25, Hpn, Ltf, Ccnt1, Rest, Ptx3, Hspa8, Trim59, Sp1, Trim26, Ifng, Snx3, Nlrp6, Asb3, Napepld, Trim5, Mir222, Hmga2, Ifitm1, Tbc1d20, Epg5,
Igf2r, Anxa2, Cav2, Trim56, Samhd1, Ythdc2, Pou2f3, Trim31, Fmr1, Tmem41b, Mir221, Smarca4, Vapb, Cfl1, Vapa, Ddx3x, Ccl12, Smc5, Apobec3, Taf11, Chd1, Ly6e, Znrd2, Cx3cr1, Inpp5k,
Pc, Ctdp1, Nbn, Lrrc15, Apoe, Cd74, Ppp1r15a, Brd4, Tfap4, Rab29, Fasn, Ciita, Paip1, Stom, Lrrc19, Card9, Muc2, Apcs, Fbxl2, Pik3c3, Zfp639, Fcnb, Grm1, Tmeff1, Hmox1,
Cdk9, Ccnk

GO term: host-mediated perturbation of symbiont process
The process in which an host alters or subverts a process in a symbiont organism. The symbiont is defined as the smaller of the organisms involved in a symbiotic interaction.
Identifier: GO:0051851
Synonyms: modulation by host of symbiont process
Parent terms: is a modulation of process of another organism
Child terms with annotated genes: host-mediated perturbation of viral process (67); host-mediated suppression of symbiont invasion (26); host-mediated modulation of intestinal microbiota composition (10)
